# pargyline

Organism: Homo sapiens
Source: DSigDB
Evidence: approved drug, PubChem bioassay activity

Targets (2):
- MAOB (monoamine oxidase B): IC50 0.13 uM; IC50 0.188 uM; Ki 1.8 uM
- MAOA (monoamine oxidase A): IC50 3.39 uM; IC50 12.97 uM
